# Phospholipase D signaling pathway

Organism: Rattus norvegicus
Source: miEAA, KEGG mature

microRNAs (15):
rno-let-7a-5p, rno-miR-133a-5p, rno-miR-140-3p, rno-miR-141-3p, rno-miR-145-5p, rno-miR-155-5p, rno-miR-193b-3p, rno-miR-19b-3p, rno-miR-200a-3p, rno-miR-290, rno-miR-30c-1-3p, rno-miR-34a-3p, rno-miR-34a-5p, rno-miR-384-5p, rno-miR-542-3p
